Organism: Mus musculus
Source: miEAA, miRWalk GO mature

microRNAs (16):
mmu-miR-15a-5p, mmu-miR-30e-5p, mmu-miR-93-5p, mmu-miR-199a-5p, mmu-miR-30a-5p, mmu-miR-30d-5p, mmu-miR-195a-5p, mmu-miR-7b-5p, mmu-miR-30c-5p, mmu-miR-30b-5p, mmu-miR-449a-5p, mmu-miR-9-5p, mmu-miR-125b-5p, mmu-miR-34a-5p, mmu-miR-199b-3p, mmu-miR-425-5p

microRNA set: GO0043518 negative regulation of dna damage response signal transduction by p53 class mediator
